Organism: Danio rerio
Source: FishEnrichr library GO Biological Process GeneRIF Predicted zscore
Set type: genes predicted for the term from their co-expression with genes already linked to it

Genes (56):
- islr2 (immunoglobulin superfamily containing leucine rich repeat 2)
- mycbp2 (MYC binding protein 2)
- nes (nestin)
- slc6a5 (solute carrier family 6 member 5)
- zdhhc16a (zDHHC palmitoyltransferase 16a)
- lgr4 (leucine rich repeat containing G protein-coupled receptor 4)
- cdk5r1b (cyclin dependent kinase 5, regulatory subunit 1b (p35))
- apc (APC regulator of WNT signaling pathway)
- cacna1aa (calcium voltage-gated channel subunit alpha1 Aa)
- irx3b (iroquois homeobox 3b)
- shox (shox homeobox)
- slc6a9 (solute carrier family 6 member 9)
- snap25a (synaptosome associated protein 25a)
- synj1 (synaptojanin 1)
- abrab (actin binding Rho activating protein b)
- elavl4 (ELAV like RNA binding protein 4)
- tet3 (tet methylcytosine dioxygenase 3)
- nr2f1a (nuclear receptor subfamily 2, group F, member 1a)
- ldb2a (LIM domain binding 2a)
- arnt2 (aryl hydrocarbon receptor nuclear translocator 2)
- pcdh17 (protocadherin 17)
- unc5b (unc-5 netrin receptor B)
- draxina (dorsal inhibitory axon guidance protein a)
- asic1a (acid sensing ion channel subunit 1a)
- lurap1 (leucine rich adaptor protein 1)
- atp6v0cb (ATPase H+ transporting V0 subunit cb)
- glra1 (glycine receptor, alpha 1)
- lhx9 (LIM homeobox 9)
- nrxn2a (neurexin 2a)
- scn8aa (sodium channel, voltage gated, type VIII, alpha subunit a)
- celf2 (cugbp, Elav-like family member 2)
- appa (amyloid beta precursor protein a)
- kat6a (lysine acetyltransferase 6A)
- mul2 (mitochondrial E3 ubiquitin protein ligase 2)
- msi2b (musashi RNA-binding protein 2b)
- kidins220b (kinase D interacting substrate 220b)
- clstn1 (calsyntenin 1)
- tcf7l2 (transcription factor 7 like 2)
- col4a6 (collagen, type IV, alpha 6)
- ntrk3a (neurotrophic tyrosine kinase, receptor, type 3a)
- nr2f2 (nuclear receptor subfamily 2, group F, member 2)
- fat3a (FAT atypical cadherin 3a)
- maptb (microtubule-associated protein tau b)
- fez1 (fasciculation and elongation protein zeta 1 (zygin I))
- zic3 (zic family member 3 heterotaxy 1 (odd-paired homolog, Drosophila))
- sptan1 (spectrin alpha, non-erythrocytic 1)
- hsp90aa1.2 (heat shock protein 90 alpha family class A member 1, tandem duplicate 2)
- ctnnb1 (catenin beta 1)
- macf1a (microtubule actin crosslinking factor 1a)
- ncam1a (neural cell adhesion molecule 1a)
- hsp70.3 (heat shock cognate 70-kd protein, tandem duplicate 3)
- appb (amyloid beta precursor protein b)
- kif1b (kinesin family member 1B)
- dmxl2 (Dmx like 2)
- atp6v1b2b (ATPase H+ transporting V1 subunit B2b)
- top2b (DNA topoisomerase II beta)

Gene set: commissural neuron differentiation in spinal cord (GO:0021528)
